Transcription factor: FOXM1 (forkhead box M1)
Species: Homo sapiens
Database: ChEA3 tissue library, hematopoietic
Content: genes co-expressed with the factor in samples of this tissue

Co-expressed genes (300):
LMNB1, INCENP, LMNB2, KIFC1, TUBB, TYMS, SSRP1, PRPF19, PSMD3, H2AX, KHSRP, TTTY25P, OR5AN1, EIF4G1, FADS2, TUBA1B, TMIGD1, FASN, DHFR, TRIM28, HDGF, MAZ, OR51N1P, PLK1, ZNF488,
HSPA8P20, SCD, DHCR24, FKBP4, HNRNPUL2-BSCL2, RANGAP1, EIF5A, AC004840.8, FAHD2P1, AC063976.1, OR6F1, AC007967.3, RP11-640A1.4, MCM2, PTBP1, MTND4LP25, RP11-1360M22.10, NCAPD2, RP11-95P2.4, RP11-468N14.10, LRRC59, PRAMEF32P, PTPRR, AC005105.2, KRT18P32,
PKM, TTLL12, VN1R90P, CFAP61, RACGAP1, HSPA8P17, RP11-162I7.2, YWHAG, CDCA5, SLC7A1, TOMM40, ILF3, ELAVL1, CCNA2, PCNA, CTB-14A14.2, OR10AD1, DDB1, HSPA8, HNF1B, CARM1, ZKSCAN8P2, IDH2, RRM2, MKI67,
RP11-486E2.1, SREBF2, RP13-395E19.2, HMGA1, CLUH, CALM3, NUCLEOLIN, RPL31P33, TOP2A, TPX2, PAICSP6, TRBV26, CACTIN, OR4H12P, ZSWIM5P1, BICD1, NUCKS1, ZBTB12, GAL3ST3, MTA2, DNMT1, PKD1L3, SENP3, LDB3, SRSF1,
HNRNPAB, SAPCD2, CENPVL3, ZC3H7B, KRT8P47, WDR5, KPNB1, ICMT, FZD9, NACC1, GANAB, HNRNPM, CEP55, AC004899.3, U2AF2, LYPLA1P1, ASF1B, HASPIN, IPO7, ZNF664, CALR, KIF20A, PCDHB17P, STIP1, SCAF1,
CHTF8, CTD-3051L14.13, RP11-167P22.5, MCM4, SPINDOC, C1QBP, SF3A2, TUBB4B, GTF3C1, BAGE2, CTB-50L17.10, MRPS16P1, ATP1A1, HYOU1, KIF18B, CCNB1, MYBL2, LARP1, LSS, GUSBP1, SMARCA4, FBXL19, HMGCR, RNF146, CDK4,
DHCR7, MTND4P1, THADA, SURF4, ARHGDIA, ATAD3A, HNRNPA2B1, TACC3, ALYREF, SRRT, RP11-304C12.4, KLF18, AC139712.2, YBX1, HCFC1, RASL11B, HNRNPUL1, PACSIN3, DZIP1, FUS, HMGCS1, CRP, RCC2, USP5, HNRNPUL2,
NR1H5P, LRP5, FADS1, ESPL1, MRPL12, CHERP, PRRC2A, RP11-189G24.2, SLC1A5, GATAD2A, CTD-2619J13.1, DAB2IP, NELFB, PLA2G3, ACLY, ATP2A2, MCM6, BOLA3P1, RAVER1, TRAF7, SEC61A1, UBTF, AC074121.4, MTND2P29, RFX4,
TMEM109, PSME3, SLC7A5, RAC3, TMPO, SS18L2P2, CDH24, KIF11, GSK3A, RCC2P6, HIRA, PROP1, NAA40, CHAF1A, TNPO2, PKMYT1, SCRIB, ANLN, OR2B2, RECQL4, ATXN2L, LIG1, CDC20, FDFT1, UBE2O,
SLC25A10, NOP9, ERF, NSD2, NALF2, PRKDC, ZNF439, DAZAP1, MTA1, RP11-702F3.2, CCAR2, CDK1, GNB1, UBE2S, DUT, ATAD3B, CLDN3, KIF2C, NME4, PAQR4, HSP90B1, ZNF768, PTGES3, SMARCB1, EIF3B,
LRFN4, UNC119B, CFL1, HDLBP, CUL4B, SLC38A5, AP3D1, MTSS2, ALKBH6, FEN1, FRMPD4, RAD23B, UBA1, POLDIP2, HMMR, SCNN1G, DBN1, PDIA4, APP, AC062016.1, TAF15, TEX101, EXTL2P1, NXPH2, PABPC5,
GNG13, NPM3, CDT1, ZNF777, CCT4, CENPA, DDX54, SSTR4, SQLE, CCNF, YWHAQ, PPP6R1, SLC39A7, DEFB134, FSCN1, ALOX15P2, MYC, B3GNT3, ZNF385B, NT5DC2, HNRNPK, ODC1, GRXCR1, VN1R46P, PPM1G
